Gene set: PMC3433394-NIHMS49338-supplement-2.xls-ST-5a GRAIL FG GW SNPs-CANDIDATE GENE S MASTL
Species: Homo sapiens
Database: Enrichr library Rummagene kinases
Study: PMC3433394
Set type: gene sets mined from supplementary tables of open-access papers
Resource: https://rummagene.com/

Genes (36):
- ADCY5 (adenylate cyclase 5)
- ADRA2A (adrenoceptor alpha 2A)
- AGMO (alkylglycerol monooxygenase)
- ARAP1 (ArfGAP with RhoGAP domain, ankyrin repeat and PH domain 1)
- CDKAL1 (CDKAL1 threonylcarbamoyladenosine tRNA methylthiotransferase)
- CDKN2A (cyclin dependent kinase inhibitor 2A)
- CTNNAL1 (catenin alpha like 1)
- FEN1 (flap structure-specific endonuclease 1)
- FOXA2 (forkhead box A2)
- G6PC2 (glucose-6-phosphatase catalytic subunit 2)
- GCK (glucokinase)
- GCKR (glucokinase regulator)
- GIPR (gastric inhibitory polypeptide receptor)
- GLIS3 (GLIS family zinc finger 3)
- GLS2 (glutaminase 2)
- GRB10 (growth factor receptor bound protein 10)
- IGF2BP2 (insulin like growth factor 2 mRNA binding protein 2)
- KL (klotho)
- LHX3 (LIM homeobox 3)
- LPIN3 (lipin 3)
- MAPK8IP1 (mitogen-activated protein kinase 8 interacting protein 1)
- MTNR1B (melatonin receptor 1B)
- NR1H3 (nuclear receptor subfamily 1 group H member 3)
- P2RX2 (purinergic receptor P2X 2)
- PCSK1 (proprotein convertase subtilisin/kexin type 1)
- PDX1 (pancreatic and duodenal homeobox 1)
- PPP1R3B (protein phosphatase 1 regulatory subunit 3B)
- PRKAR2A (protein kinase cAMP-dependent type II regulatory subunit alpha)
- PROX1 (prospero homeobox 1)
- RREB1 (ras responsive element binding protein 1)
- SLC25A47 (solute carrier family 25 member 47)
- SLC2A2 (solute carrier family 2 member 2)
- SLC30A8 (solute carrier family 30 member 8)
- TCF7L2 (transcription factor 7 like 2)
- VPS13C (vacuolar protein sorting 13 homolog C)
- ZBED3 (zinc finger BED-type containing 3)
